Relations of Homo sapiens VGF in MSigDB transcription factor motif sets, through Pathway Commons

VGF has its expression controlled by AR; ARNT; ATF1 [PMID 1377233, 1570299, 1861162, 2017159, 2676516, 7595538 and 11 more]; ATF2 [PMID 1377233, 1570299, 1861162, 2017159, 2676516, 7595538 and 11 more]; ATF3; CREB1 [PMID 1377233, 1570299, 1861162, 2017159, 2676516, 7595538 and 11 more]; CUX1; EGR1 [PMID 1377233, 1570299, 1861162, 2017159, 2676516, 7595538 and 11 more]; EGR2; EGR3; EGR4; ESR1; ETS2; FOXM1; GATA3; GATA4; HAND1; HNF4A; JUN; MAX; MAZ; MYC; MYCN; MYOD1; NR3C1.
VGF has its expression controlled by OR5I1; PAX4; POU1F1; POU3F2; REPIN1; REST [PMID 1377233, 1570299, 1861162, 2017159, 2676516, 7595538 and 11 more]; SMAD4; SP1; SRF; STAT1; STAT5B; TCF3; TFAP4; ZEB1.